fhlA iModulon
Salmonella enterica Typhimurium LT2, iModulonDB, dataset core

Regulator: fhlA
Category: Uncharacterized
Overlap with the known regulon: precision 59%, recall 91%
Method: independent component analysis of an RNA expression compendium
Expression variance explained: 0.51%

Member genes:
- hydN (STM2843): electron transport protein (FeS center) from formate to hydrogen [Energy production and conversion]
- STM2844: putative periplasmic or exported protein
- hycI (STM2845): protease involved in processing C-terminal end of HycE [Amino acid transport and metabolism]
- hycH (STM2846): protein for processing of HycE [Amino acid transport and metabolism]
- hycG (STM2847): hydrogenase activity [Energy production and conversion]
- hycF (STM2848): hydrogenase 3 [Energy production and conversion]
- hycE (STM2849): hydrogenase 3, large subunit [Energy production and conversion]
- hycD (STM2850): hydrogenase 3, membrane subunit [Energy production and conversion]
- hycC (STM2851): hydrogenase 3, membrane subunit [Energy production and conversion]
- hycB (STM2852): hydrogenase-3, iron-sulfur subunit [Energy production and conversion]
- hycA (STM2853): transcriptional repressor of hyc and hyp operons [Amino acid transport and metabolism]
